GO term: phosphoenolpyruvate carboxykinase activity
Species: Nakaseomyces glabratus CBS 138
Database: Gene Ontology annotations
Description: Catalysis of the reaction: phosphate + oxaloacetate = phosphoenolpyruvate + CO2 + other reaction products.
Identifier: GO:0004611
Parent terms: is a carboxy-lyase activity
Child terms with annotated genes: phosphoenolpyruvate carboxykinase (ATP) activity (1)
Aspect: molecular function
Evidence codes: IEA electronic annotation

Genes annotated directly (1):
- PCK1 (phosphoenolpyruvate carboxykinase PCK1): enables, IEA
